Disease: anauxetic dysplasia 3
Species: Homo sapiens
Database: Rat Genome Database disease ontology annotations
Description: A spondyloepimetaphyseal dysplasia that is characterized by severe short stature, brachydactyly, skin laxity, joint hypermobility, and joint dislocations and that has material basis in homozygous mutation in the NEPRO gene on chromosome 3q13.
Identifier: DOID:0080963
Synonyms: ANXD3; NEPRO-RELATED CONDITION
Parent terms: is a autosomal recessive disease; is a anauxetic dysplasia
Evidence codes: IAGP association of genotype and phenotype

Genes annotated directly (1):
- RMP64 (ribonuclease MRP subunit p64): IAGP from ClinVar; IAGP from OMIM; IAGP from ClinVar PMID:25741868
